intracellular cyclic nucleotide activated cation channel complex (GO:0017071)
Mus musculus, miEAA, GO Annotations indirect mature

microRNAs (3):
mmu-miR-1950 mmu-miR-3074-5p mmu-miR-337-3p
